Organism: Mus musculus
Source: Gene Ontology annotations
Aspect: biological process
Evidence codes: IEA electronic annotation; ISO sequence orthology

Genes annotated directly (1):
- Dguok (deoxyguanosine kinase): involved in, IEA; ISO

Further genes annotated to more specific terms (7):
Ada, Gda, Pnp, Uox, Urad, Urah, Xdh

GO term: purine deoxyribonucleoside metabolic process
The chemical reactions and pathways involving any one of a family of organic molecules consisting of a purine base covalently bonded to a sugar deoxyribose (a deoxyribonucleoside).
Identifier: GO:0046122
Synonyms: purine deoxyribonucleoside metabolism
Parent terms: is a purine nucleoside metabolic process
Child terms with annotated genes: deoxyadenosine metabolic process (6); deoxyinosine metabolic process (5); purine deoxyribonucleoside catabolic process (7)
